Organism: Homo sapiens
Source: MSigDB 2026.2.Hs, Human Phenotype Ontology

Members (75):
- BSCL2 (BSCL2 lipid droplet biogenesis associated, seipin)
- ALDH18A1 (aldehyde dehydrogenase 18 family member A1)
- ATP1A3 (ATPase Na+/K+ transporting subunit alpha 3)
- CMPK2 (cytidine/uridine monophosphate kinase 2)
- ARSA (arylsulfatase A)
- SLC2A1 (solute carrier family 2 member 1)
- MCOLN1 (mucolipin TRP cation channel 1)
- SLC13A3 (solute carrier family 13 member 3)
- PDGFRB (platelet derived growth factor receptor beta)
- CERS1 (ceramide synthase 1)
- TIMMDC1 (translocase of inner mitochondrial membrane domain containing 1)
- PTS (6-pyruvoyltetrahydropterin synthase)
- RRM2B (ribonucleotide reductase regulatory TP53 inducible subunit M2B)
- QDPR (quinoid dihydropteridine reductase)
- ERCC6 (ERCC excision repair 6, chromatin remodeling factor)
- SDHAF1 (succinate dehydrogenase complex assembly factor 1)
- NHLRC1 (NHL repeat containing E3 ubiquitin protein ligase 1)
- IARS2 (isoleucyl-tRNA synthetase 2, mitochondrial)
- GLB1 (galactosidase beta 1)
- MYORG (myogenesis regulating glycosidase)
- SLC20A2 (solute carrier family 20 member 2)
- HEPACAM (hepatic and glial cell adhesion molecule)
- KARS1 (lysyl-tRNA synthetase 1)
- SMPD1 (sphingomyelin phosphodiesterase 1)
- SDHD (succinate dehydrogenase complex subunit D)
- MT-TL2 (mitochondrially encoded tRNA leucine 2 (CUN))
- VCP (valosin containing protein)
- GRN (granulin precursor)
- IDUA (alpha-L-iduronidase)
- NAA60 (N-alpha-acetyltransferase 60, NatF catalytic subunit)
- HNF4A (hepatocyte nuclear factor 4 alpha)
- PMPCA (peptidase, mitochondrial processing subunit alpha)
- PDGFB (platelet derived growth factor subunit B)
- MECP2 (methyl-CpG binding protein 2)
- NDUFA6 (NADH:ubiquinone oxidoreductase subunit A6)
- ALDH3A2 (aldehyde dehydrogenase 3 family member A2)
- LRPPRC (leucine rich pentatricopeptide repeat containing)
- HIBCH (3-hydroxyisobutyryl-CoA hydrolase)
- TREX1 (three prime repair exonuclease 1)
- GBA1 (glucosylceramidase beta 1)
- MTFMT (mitochondrial methionyl-tRNA formyltransferase)
- CACNA1A (calcium voltage-gated channel subunit alpha1 A)
- SLC1A3 (solute carrier family 1 member 3)
- HSD17B10 (hydroxysteroid 17-beta dehydrogenase 10)
- ATP1A2 (ATPase Na+/K+ transporting subunit alpha 2)
- SUMF1 (sulfatase modifying factor 1)
- PSAP (prosaposin)
- GALC (galactosylceramidase)
- NAGLU (N-acetyl-alpha-glucosaminidase)
- SDHB (succinate dehydrogenase complex iron sulfur subunit B)
- CYC1 (cytochrome c1)
- RAB27A (RAB27A, member RAS oncogene family)
- ERCC8 (ERCC excision repair 8, CSA ubiquitin ligase complex subunit)
- RNU4ATAC (RNA, U4atac small nuclear)
- ITM2B (integral membrane protein 2B)
- EPM2A (EPM2A glucan phosphatase, laforin)
- GCH1 (GTP cyclohydrolase 1)
- EIF2B5 (eukaryotic translation initiation factor 2B subunit epsilon)
- SYNJ1 (synaptojanin 1)
- SCN2A (sodium voltage-gated channel alpha subunit 2)
- SDHA (succinate dehydrogenase complex flavoprotein subunit A)
- POLG (DNA polymerase gamma, catalytic subunit)
- JAM2 (junctional adhesion molecule 2)
- RRP12 (ribosomal RNA processing 12 homolog)
- XPR1 (xenotropic and polytropic retrovirus receptor 1)
- CTNS (cystinosin, lysosomal cystine transporter)
- CNTNAP2 (contactin associated protein 2)
- MICOS13 (mitochondrial contact site and cristae organizing system subunit 13)
- RHOBTB2 (Rho related BTB domain containing 2)
- HEXB (hexosaminidase subunit beta)
- CYP27A1 (cytochrome P450 family 27 subfamily A member 1)
- TINF2 (TERF1 interacting nuclear factor 2)
- KCTD7 (potassium channel tetramerization domain containing 7)
- SLC39A14 (solute carrier family 39 member 14)
- ABAT (4-aminobutyrate aminotransferase)

Gene set: HP_PROGRESSIVE_NEUROLOGIC_DETERIORATION
Progressive neurologic deterioration
Exact source: HP:0002344
